alacrima, achalasia, and impaired intellectual development syndrome
Homo sapiens, GenCC gene-disease validity submissions

Identifier: MONDO:0014219

Genes (1):
- GMPPA (GDP-mannose pyrophosphorylase A): definitive (autosomal recessive, ClinGen) PMID:24035193 PMID:28574218; strong (autosomal recessive, Labcorp Genetics (formerly Invitae)) PMID:24035193; definitive (autosomal recessive, G2P) PMID:24035193 PMID:35665995; strong (autosomal recessive, PanelApp Australia) PMID:24035193 PMID:28574218
